Organism: Mus musculus
Source: Alliance of Genome Resources curated wild-type expression
Aspect: anatomical structure

Genes expressed here (178):
- Mir673 (microRNA 673): (TS23, RNA in situ) PMID:21267068
- Th: (TS26, immunohistochemistry) PMID:11731457
- Sall1: (TS23, RNA in situ) PMID:21267068
- Neurod2 (neurogenic differentiation 2): (TS23, RNA in situ) PMID:21267068
- 6330444E15Rik: (TS23, RNA in situ) PMID:21267068
- Dclk1: (TS23, RNA in situ) PMID:21267068
- Lhfpl3: (TS23, RNA in situ) PMID:21267068
- Stxbp2: (TS23, RNA in situ) PMID:21267068
- Jag1: (TS23, RNA in situ) PMID:21267068
- Kcnt1: (TS23, RNA in situ) PMID:21267068
- Tgfa: (TS23, RNA in situ) PMID:21267068
- Grip2: (TS23, RNA in situ) PMID:21267068
- Epha3: (TS23, RNA in situ) PMID:21267068
- Meis1: (TS23, RNA in situ) PMID:21267068
- Prnp: (TS23, RNA in situ) PMID:21267068
- 2510009E07Rik (RIKEN cDNA 2510009E07 gene): (TS23, RNA in situ) PMID:21267068
- Epb41l4a: (TS23, RNA in situ) PMID:21267068
- Emx1: (TS23, RNA in situ) PMID:21267068
- Gria1: (TS23, RNA in situ) PMID:21267068
- Lss: (TS23, RNA in situ) PMID:21267068
- Psd4: (TS23, RNA in situ) PMID:21267068
- Lrrtm1: (TS23, RNA in situ) PMID:21267068
- Fstl4: (TS23, RNA in situ) PMID:21267068
- Unc13c: (TS23, RNA in situ) PMID:21267068
- Fst: (TS23, RNA in situ) PMID:21267068
- Slc4a3: (TS23, RNA in situ) PMID:21267068
- Fam171b (family with sequence similarity 171, member B): (TS23, RNA in situ) PMID:21267068
- Draxin: (TS23, RNA in situ) PMID:21267068
- Sphkap: (TS23, RNA in situ) PMID:21267068
- Ralgapa2: (TS23, RNA in situ) PMID:21267068
- Mir207: (TS23, RNA in situ) PMID:21267068
- Rgs2: (TS23, RNA in situ) PMID:21267068
- Barhl2: (TS23, RNA in situ) PMID:21267068
- Tnr: (TS23, RNA in situ) PMID:21267068
- Znrf2: (TS23, RNA in situ) PMID:21267068
- Ndufa9: (TS23, RNA in situ) PMID:21267068
- Il1rapl1: (TS23, RNA in situ) PMID:21267068
- Fam241b (family with sequence similarity 241, member B): (TS23, RNA in situ) PMID:21267068
- Mir466b-4: (TS23, RNA in situ) PMID:21267068
- Mir466c-1: (TS23, RNA in situ) PMID:21267068
- Kcnip2: (TS23, RNA in situ) PMID:21267068
- Mir296: (TS23, RNA in situ) PMID:21267068
- Opcml: (TS23, RNA in situ) PMID:21267068
- Sdk2: (TS23, RNA in situ) PMID:21267068
- Scgn: (TS23, RNA in situ) PMID:21267068
- Mir297a-2 (microRNA 297a-2): (TS23, RNA in situ) PMID:21267068
- Vav3: (TS23, RNA in situ) PMID:21267068
- Mir297a-3: (TS23, RNA in situ) PMID:21267068
- Ajap1: (TS23, RNA in situ) PMID:21267068
- Slc12a5: (TS23, RNA in situ) PMID:21267068
- Podn: (TS23, RNA in situ) PMID:21267068
- Dscaml1: (TS23, RNA in situ) PMID:21267068
- Mir669a-8: (TS23, RNA in situ) PMID:21267068
- Emp2: (TS23, RNA in situ) PMID:21267068
- Mir678: (TS23, RNA in situ) PMID:21267068
- Cntn2: (TS23, RNA in situ) PMID:21267068
- Spint2: (TS23, RNA in situ) PMID:21267068
- Lrrn3: (TS23, RNA in situ) PMID:21267068
- Nrip1: (TS23, RNA in situ) PMID:21267068
- Lcmt1: (TS23, RNA in situ) PMID:21267068
- Pcdh7 (protocadherin 7): (TS23, RNA in situ) PMID:21267068
- Mir672: (TS23, RNA in situ) PMID:21267068
- Ncoa2: (TS23, RNA in situ) PMID:21267068
- Jdp2: (TS23, RNA in situ) PMID:21267068
- Mafg: (TS23, RNA in situ) PMID:21267068
- Astn2: (TS23, RNA in situ) PMID:21267068
- Mir206: (TS23, RNA in situ) PMID:21267068
- Mir680-3: (TS23, RNA in situ) PMID:21267068
- Scrt2: (TS23, RNA in situ) PMID:21267068
- Grin1: (TS23, RNA in situ) PMID:21267068
- Arxes1: (TS23, RNA in situ) PMID:21267068
- Rgs11: (TS23, RNA in situ) PMID:21267068
- Ca11: (TS23, RNA in situ) PMID:21267068
- Pfkp (phosphofructokinase, platelet): (TS23, RNA in situ) PMID:21267068
- Eno2: (TS23, RNA in situ) PMID:21267068
- Sema3f: (TS26, RNA in situ) PMID:20006658; (TS23, RNA in situ) PMID:20006658; 1 more
- Extl3: (TS23, RNA in situ) PMID:21267068
- 4732419C18Rik: (TS23, RNA in situ) PMID:21267068
- Mir466b-2: (TS23, RNA in situ) PMID:21267068
- Mir466c-2: (TS23, RNA in situ) PMID:21267068
- Srgap2: (TS23, RNA in situ) PMID:21267068
- Mir669a-6: (TS23, RNA in situ) PMID:21267068
- Mir669a-1: (TS23, RNA in situ) PMID:21267068
- Sirpa: (TS23, RNA in situ) PMID:21267068
- Nr2f2: (TS23, RNA in situ) PMID:21267068
- Nrip3: (TS23, RNA in situ) PMID:21267068
- Mir680-2: (TS23, RNA in situ) PMID:21267068
- Mir680-1 (microRNA 680-1): (TS23, RNA in situ) PMID:21267068
- Asns: (TS23, RNA in situ) PMID:21267068
- Arx (aristaless related homeobox): (TS23, RNA in situ) PMID:21267068
- Ywhab: (TS23, RNA in situ) PMID:21267068
- Shtn1: (TS23, RNA in situ) PMID:21267068
- Fat3: (TS23, RNA in situ) PMID:21267068
- C230057M02Rik: (TS23, RNA in situ) PMID:21267068
- Sorbs2: (TS23, RNA in situ) PMID:21267068
- Mycn: (TS23, RNA in situ) PMID:21267068
- Lypd1: (TS23, RNA in situ) PMID:21267068
- Atp6v1b1: (TS23, RNA in situ) PMID:21267068
- Emx2: (TS23, RNA in situ) PMID:21267068
- Mir466: (TS23, RNA in situ) PMID:21267068
- Mir466b-3 (microRNA 466b-3): (TS23, RNA in situ) PMID:21267068
- D030044L04Rik: (TS23, RNA in situ) PMID:21267068
- Adra2a (adrenergic receptor, alpha 2a): (TS23, RNA in situ) PMID:21267068
- Dpf1: (TS23, RNA in situ) PMID:21267068
- Zcchc12: (TS23, RNA in situ) PMID:21267068
- Mir574: (TS23, RNA in situ) PMID:21267068
- Mir466b-6: (TS23, RNA in situ) PMID:21267068
- Mir669a-5: (TS23, RNA in situ) PMID:21267068
- Tmem50b: (TS23, RNA in situ) PMID:21267068
- Nav2: (TS23, RNA in situ) PMID:21267068
- 5230400M03Rik: (TS23, RNA in situ) PMID:21267068
- Ndufs1: (TS23, RNA in situ) PMID:21267068
- Kcna3: (TS23, RNA in situ) PMID:21267068
- Prkar1b (protein kinase, cAMP dependent regulatory, type I beta): (TS23, RNA in situ) PMID:21267068
- Lztr1: (TS23, RNA in situ) PMID:21267068
- Mir297a-4: (TS23, RNA in situ) PMID:21267068
- Mir466b-8: (TS23, RNA in situ) PMID:21267068
- Fry: (TS23, RNA in situ) PMID:21267068
- Spock1: (TS23, RNA in situ) PMID:21267068
- Aco2: (TS23, RNA in situ) PMID:21267068
- Mir297-1: (TS23, RNA in situ) PMID:21267068
- Slc6a17: (TS23, RNA in situ) PMID:21267068
- Csdc2: (TS23, RNA in situ) PMID:21267068
- Slc26a7: (TS23, RNA in situ) PMID:21267068
- B3galt2: (TS23, RNA in situ) PMID:21267068
- Cep170b: (TS23, RNA in situ) PMID:21267068
- Plcl1: (TS23, RNA in situ) PMID:21267068
- Mir669a-3 (microRNA 669a-3): (TS23, RNA in situ) PMID:21267068
- Mir665: (TS23, RNA in situ) PMID:21267068
- Mir669a-10: (TS23, RNA in situ) PMID:21267068
- Gba2: (TS23, RNA in situ) PMID:21267068
- Cyria: (TS23, RNA in situ) PMID:21267068
- Tfap2e: (TS23, RNA in situ) PMID:21267068
- Pip4k2c: (TS26, RNA in situ) PMID:15018809
- Jag2: (TS24, RNA in situ) PMID:9486542
- Mir669a-2: (TS23, RNA in situ) PMID:21267068
- Acaca: (TS23, RNA in situ) PMID:21267068
- Rgmb: (TS23, RNA in situ) PMID:21267068
- Mir210: (TS23, RNA in situ) PMID:21267068
- Mafb: (TS23, RNA in situ) PMID:21267068
- Mir466e: (TS23, RNA in situ) PMID:21267068
- Robo1: (TS23, RNA in situ) PMID:21267068
- Mir466b-5: (TS23, RNA in situ) PMID:21267068
- Cbln2: (TS23, RNA in situ) PMID:21267068
- Rnd2: (TS23, RNA in situ) PMID:21267068
- Cdh10: (TS23, RNA in situ) PMID:21267068
- Neurod1: (TS23, RNA in situ) PMID:21267068
- Por: (TS23, RNA in situ) PMID:21267068
- Kndc1: (TS23, RNA in situ) PMID:21267068
- Sod2: (TS23, RNA in situ) PMID:21267068
- Mdga1: (TS23, RNA in situ) PMID:21267068
- Shisa7: (TS23, RNA in situ) PMID:21267068
- Nwd2 (NACHT and WD repeat domain containing 2): (TS23, RNA in situ) PMID:21267068
- Mir669a-7: (TS23, RNA in situ) PMID:21267068
- Slc8a2: (TS23, RNA in situ) PMID:21267068
- Acsl4: (TS23, RNA in situ) PMID:21267068
- Mir468 (microRNA 468): (TS23, RNA in situ) PMID:21267068
- Mir669a-9: (TS23, RNA in situ) PMID:21267068
- Mir669a-11 (microRNA 669a-11): (TS23, RNA in situ) PMID:21267068
- Mir145a: (TS23, RNA in situ) PMID:21267068
- Slc38a1: (TS23, RNA in situ) PMID:21267068
- Slc13a2: (TS23, RNA in situ) PMID:21267068
- Mir466b-7: (TS23, RNA in situ) PMID:21267068
- Elmod1: (TS23, RNA in situ) PMID:21267068
- Vstm2a: (TS23, RNA in situ) PMID:21267068
- Efnb2: (TS23, RNA in situ) PMID:21267068
- Xpnpep2: (TS23, RNA in situ) PMID:21267068
- Ndufv1: (TS23, RNA in situ) PMID:21267068
- Arid5b (AT-rich interaction domain 5B): (TS23, RNA in situ) PMID:21267068
- Mir669a-12: (TS23, RNA in situ) PMID:21267068
- Mir674: (TS23, RNA in situ) PMID:21267068
- Mir669a-4: (TS23, RNA in situ) PMID:21267068
- Mir654: (TS23, RNA in situ) PMID:21267068
- Mir466b-1: (TS23, RNA in situ) PMID:21267068
- Plcxd2: (TS23, RNA in situ) PMID:21267068
- Sybu: (TS23, RNA in situ) PMID:21267068
- Mir467c: (TS23, RNA in situ) PMID:21267068
- Tshz1: (TS23, RNA in situ) PMID:21267068

Structure: olfactory cortex mantle layer
Identifier: EMAPA:17780
Parent terms: part of olfactory cortex
